Organism: Rattus norvegicus
Source: Reactome, Enrichment Map gene sets
Note: members projected from human orthologs

Genes (47):
AC109542.1, Actb, Baz1b, Ddx21, Dek, ENSRNOG00000062927, ENSRNOG00000066901, Ep300, Ercc6, Gsk3b, H2ab2, H2ac10, H2ac18, H2ac4, H2aj, H2ax, H2az2, H2bc1, H2bc12, H2bc27, H3c15, H3f3b, H4c1, Hist1h2bc, Hist1h2bo,
Hist1h2bq, Kat2a, Kat2b, LOC120098305, Mybbp1a, Myo1c, Polr1a, Polr1b, Polr1c, Polr1e, Polr1f, Polr1g, Polr1h, Polr2e, Polr2f, Sf3b1, Smarca5, Taf1a, Taf1b, Taf1c, Taf1d, Tbp

Pathway: B-WICH complex positively regulates rRNA expression
Identifier: 10186381
